dopamine binding (GO:0035240)
Homo sapiens, miEAA, GO Annotations indirect mature

microRNAs (5):
hsa-miR-124-3p hsa-miR-148b-3p hsa-miR-335-5p hsa-miR-382-5p hsa-miR-504-5p
